Organism: Mus musculus
Source: DIANA-TarBase v9

Targets supported by HITS-CLIP (1):
- Akap9 (A kinase anchor protein 9)

microRNA: mmu-miR-5616-3p
